negative regulation of cellular response to growth factor stimulus
Homo sapiens, Gene Ontology annotations

Any process that decreases the rate, frequency, or extent of a change in state or activity of a cell (in terms of movement, secretion, enzyme production, gene expression, etc.) as a result of a growth factor stimulus.

Identifier: GO:0090288
Parent terms: is a negative regulation of response to stimulus; is a regulation of cellular response to growth factor stimulus
Regulates: negatively regulates cellular response to growth factor stimulus
Child terms with annotated genes: negative regulation of BMP signaling pathway (60); negative regulation of vascular endothelial growth factor receptor signaling pathway (11); negative regulation of fibroblast growth factor receptor signaling pathway (18); negative regulation of neurotrophin TRK receptor signaling pathway (2); negative regulation of cellular response to vascular endothelial growth factor stimulus (19); negative regulation of cellular response to transforming growth factor beta stimulus (14); negative regulation of cell chemotaxis to fibroblast growth factor (5); negative regulation of cellular response to hepatocyte growth factor stimulus (1)
Aspect: biological process
Evidence codes: IDA direct assay; IMP mutant phenotype

Genes annotated directly (2):
- SLIT2 (slit guidance ligand 2): involved in, IDA PMID:16439689
- CASK (calcium/calmodulin dependent serine protein kinase): involved in, IMP PMID:18664494

Further genes annotated to more specific terms (117):
ADAMTS12 AGT AGTR2 ANGPT1 APLN ATP2B4 BAMBI CADM4 CAV1 CER1 CFLAR CHRD CHRDL1 CHRDL2 CREB3L1 CRIM1 CXCL13 DAB2IP DAND5 DCN DLX1 EMILIN1 EPN2 ERFE FBN1
FGF2 FSTL3 GDF3 GPC1 GPR155 GREM1 GREM2 HGS HHEX HIPK2 HRG HTRA3 IL12A IL12B IL4 LEMD3 LRP2 MIR1-1 MIR100 MIR106A MIR125B1 MIR145 MIR149 MIR15A MIR16-1
MIR18A MIR195 MIR199A1 MIR199B MIR19A MIR19B1 MIR200C MIR204 MIR20A MIR210 MIR214 MIR26A1 MIR29B1 MIR302B MIR302C MIR329-1 MIR342 MIR372 MIR376C MIR424 MIR503 MIR573 MIR885 MIR93 MIR98
MIRLET7B MMRN2 MTMR4 NBL1 NEDD4 NOG NOTCH1 NR2F2 PDCD6 PIK3CB PPARG PTPN1 RBPMS2 SEMA6A SHISA2 SKI SKIL SKOR1 SKOR2 SMAD6 SMAD7 SMURF1 SMURF2 SORL1 SOST
SOSTDC1 SPART SPRY1 SPRY2 SPRY3 SPRY4 SULF1 SULF2 THBS1 TMEM53 TNFAIP6 TRIM33 UBE2D1 UBE2D3 VWC2 VWC2L WNT1
